Gene list: pronephric duct development (GO:0039022)
Species: Danio rerio
Database: FishEnrichr library GO Biological Process 2018
Set type: genes annotated to a Gene Ontology biological process

Genes (18):
trim32, inpp5b, slc12a3, mib1, aldh1a2, irx3b, stx16, atp6v0d1, tbx16, vhl, kirrel1b, kirrel2, yap1, rbpja, ift56, glis2b, rbpjb, wt1a
